Organism: Schizosaccharomyces pombe
Source: PomBase single-locus phenotype annotations

Genes whose perturbation gives this phenotype (6):
- ago1 (argonaute): ago1delta (deletion, Chromatin immunoprecipitation experiment) PMID:40132111
- dcr1 (dicer): dcr1delta (deletion, Chromatin immunoprecipitation experiment) PMID:40132111
- rdp1 (RNA-directed RNA polymerase (RDRC) Rdp1): rdp1delta (deletion, Chromatin immunoprecipitation experiment) PMID:40132111
- red1 (protein Red1): red1delta (deletion, Chromatin immunoprecipitation experiment) PMID:26942678
- rpb1 (DNA-directed RNA polymerase II subunit Rpb1): rpb1-CTD-S7A(r5-r29) (amino_acid_mutation, Not assayed or wild type, Chromatin immunoprecipitation experiment) PMID:40132111
- rpb2 (DNA-directed RNA polymerase II subunit Rpb2): rpb2-m203 (amino_acid_mutation, Not assayed or wild type, Chromatin immunoprecipitation experiment) PMID:40132111

Phenotype: normal histone H3-K9 methylation at rDNA during vegetative growth
A cellular process phenotype observed in the vegetative growth phase of the life cycle in which the methylation of lysine at position 9 of histone H3 at ribosomal DNA is normal (i.e. indistinguishable from wild type).
Identifier: FYPO:0005866
Synonyms: normal histone H3-K9 methylation at ribosomal DNA during vegetative growth; normal histone H3K9me at rDNA during vegetative growth
Parent terms: is a normal histone H3-K9 methylation during vegetative growth
